Organism: Mus musculus
Source: miEAA, NPInter precursor

microRNAs (5):
- mmu-mir-148a
- mmu-mir-148b
- mmu-mir-152
- mmu-mir-34a
- mmu-mir-374b

microRNA set: NONMMUG015953
